GO term: female mating behavior
Species: Sus scrofa
Database: Gene Ontology annotations
Description: The specific behavior of a female organism that is associated with reproduction.
Identifier: GO:0060180
Parent terms: is a mating behavior
Aspect: biological process
Evidence codes: IEA electronic annotation

Genes annotated directly (1):
- OXTR (oxytocin receptor): involved in, IEA
